Term: GM1 gangliosidosis
Species: Homo sapiens
Database: DISEASES (Jensen lab), knowledge channel; confidence from 1 to 5
Description: A gangliosidosis that is characterized by progressive destruction of nerve cells in the brain and spinal cord and that has material basis in mutations in the gene encoding beta-galactosidase-1 (GLB1) resulting in build up of GM1 ganglioside.
Identifier: DOID:3322
Synonyms: Beta-Galactosidase-1 (GLB1) Deficiency; beta galactosidase 1 deficiency; Beta Galactosidase 1 Deficiency Disease; beta Galactosidase Deficiency; Beta Galactosidosis; Deficiencies, GLB1
Parent terms: is a gangliosidosis

Genes annotated directly (1):
- GLB1 (galactosidase beta 1): confidence 5, MedlinePlus
